Organism: Danio rerio
Source: Gene Ontology annotations
Aspect: biological process
Evidence codes: IMP mutant phenotype

Genes annotated directly (1):
- polr3b (polymerase (RNA) III (DNA directed) polypeptide B): acts upstream of or within, IMP PMID:18044988

Further genes annotated to more specific terms (1):
- polr3a (polymerase (RNA) III (DNA directed) polypeptide A)

GO term: tRNA transcription
The synthesis of transfer RNA (tRNA) from a DNA template.
Identifier: GO:0009304
Parent terms: is a DNA-templated transcription; is a tRNA metabolic process
Child terms with annotated genes: tRNA transcription by RNA polymerase III (1)
